Gene set: CTP
Species: Homo sapiens
Database: Harmonizome dataset MW Enzyme Metabolite Associations
Link: https://www.kegg.jp/entry/C00063
Set type: metabolite
Association: protein-metabolite associations from low-throughput or high-throughput metabolomics studies
Measurement: association by data aggregation

Genes (19):
PFKL, PFKM, CTPS1, NME1-NME2, ENTPD8, CMAS, CTPS2, CDS1, PFKP, PCYT2, NME2, DOLK, ENPP1, NME6, PCYT1A, PCYT1B, CDS2, NME1, NME4
